# BCL11B (BCL11 transcription factor B) (part 1 of 4)

Organism: Homo sapiens
Source: GTRD 20.06
Method: at least one ChIP-seq meta-cluster of the factor in the promoter, -1000 to +100 bp from the transcription start site

Bound genes (11264):
TTC33 NEU3 HSPA1B MIR4521 ENOX2 SYNRG NDUFA7 PBX4 TEDC2 SPOPL ATP5MK PSMG2 ENSG00000259080 DICER1 ZNF224 INO80B GALNT12 ZNF592 TOB1-AS1 NEK1 ZFPM1 CDIPTOSP AC090115.1 ZBTB38 ENSG00000258748
HOXA10 PRPF6 TRA2B PGP LONP2 MTRR OSGEPL1 S1PR4 SNRPF TAOK2 MIDEAS TVP23C ZNF839 TMCC1-DT BMS1P4 CCDC191 POLR1B NUBPL ABCG2 QNG1 SCO1 DENND3-AS1 KLF6 AC087273.1 VPS72
TRCR1 EDEM3 MIR4519 LINC02950 AANAT CA11 ENSG00000214145 ABHD17A MAEL FBXO43 NEIL2 PIP4K2B POLD2 IRAK2 METTL17 CCNK RAB35-AS1 AHCTF1 URM1 ENSG00000281501 CDCA4 MMP11 ERGIC1 SEMA6D NCAPG
CEPT1 PRRT4 PGBD1 RNF111 UBXN2B ENSG00000279901 CLPX AC010198.1 TTC4 TGS1 HDHD3 ENSG00000279809 SLC27A1 AC022784.3 MGAT5 NCKIPSD KHDC1 RAP2C TRBV27 SRSF1 AC016738.1 ENSG00000144785 OSBPL9 FBXL9P APBB3
CDCA7L ENSG00000253695 ACP2 PNRC1 RNASEH2B CLN5 R3HDM2 ETV5 AL008635.1 TRMT1L TYK2 EEF1A1 ZNF830 DMTF1 SSR1 TMEM131 LDB1 SEMA6B FBXO11 CEP170 RAB3A ZNF586 ENSG00000259867 MRPS23 GVQW3
TXNIP ZNF385A SLC8A1 UBOX5 THOC5 AL353708.1 ENSG00000276087 MAT2A CENPE SDHAP4 TCERG1 RORA MAFA RAB3IL1 RPS28 EIF1 PEX3 ARSK RC3H1 HK1 ENSG00000276784 UBE2W FRMD6-AS1 LENG9 FAAP24
MAP3K2 CCDC14 ZFP1 ARHGAP31 LRRC70 TLN1 ODAD4 MEI1 CDCA3 ZNF561-AS1 KIF27 CTDNEP1 DCLRE1B DYNLT1 ENSG00000235151 TBCD YEATS2 SCIRT ZBTB26 FAM133B ENSG00000272645 USP3 METTL2B DERL1 ZFAND2B
ZNF599 NIPAL2 PGBD2 ZNF213-AS1 CSNK2B MSH3 C1orf21-DT TESC FAM91A1 TRPM4 ENSG00000228903 SNX13 PTCD3 AMPD2 EVI5L DPY19L1 DDX25 DTL SLC50A1 LOC124904917 OGDHL AC010761.5 ACTL6A YIPF1 DSCC1
LMO7-AS1 ZFYVE9 LINC00327 PSMB3 ATP2B1-AS1 LMO4 JARID2-AS1 TMEM120A DNAJC10 TBATA OIP5-AS1 ACSF3 BTBD19 CTH CETN3-AS1 IER5 CREM CUL4A CBLL1 TBC1D5 TMEM45A GK5 ZFYVE19 HCCS-DT QSER1
PRKAA1 GSS RARS1 ARPP19 MKS1 STK11 MT-ND1 SAR1B CCDC18 REPS2 YKT6 GTF2IRD2B ENSG00000251569 SLFN13 PTPN23-DT SWSAP1 AIMP1 INKA2 DTWD2 CCDC12 DCUN1D2 LPCAT4 CYB5R3 LINC01215 GNAI3
TMBIM6 AC008735.2 TMEM209 SERPINI1 EBNA1BP2 MSH5-SAPCD1 CCDC137 SAMD15 ENSG00000274322 NIFK BCAP29 DNAI7 GJB6 KDM7A-DT EIF3B TAMALIN ZBTB18 SLC37A4 AKT1S1 MELTF-AS1 TMCO1 HOXA9 MORF4L2 CC2D1A ENSG00000272259
PLEKHM1P1 RING1 EIF2AK3 ATAD3B BNIP1 PAOX LARGE1 NAA15 RRAS FGD6 KRI1 ARID1A ENSG00000259424 IL7R PAFAH2 ENSG00000272679 HMGN4 SYCE1L SYTL3 RNF19B CRACD EIF4ENIF1 MORF4L1 BTBD3 DNAJC6
PLXDC1 ZBTB24 PSMG1 TERF2 HYAL3 SKA2 AP001432.1 FBXL16 MLLT10 EEF1AKMT2 PRDM6-AS1 QSOX1 TP53BP1 TRIM4 TEN1-CDK3 MIR4515 SGK1 SH3BGR MRPL15 ENSG00000261575 IKBKE TMEM170A ZBTB35 PMF1-BGLAP PRDM6
PRELID3A MTRF1L IPO7 ENSG00000237301 FSAF1 LRP8 ANKRA2 GDAP2 ENSG00000228404 RPL10A MRPL39 ALDOC ANKRD27 AP3M1 ZNF431 DHCR7 PPM1F AC064807.3 AARS2 ENSG00000267654 SMNDC1 KMT2E PACS1 PIWIL4 CLUH
H1-4 CYBA PLCD1 IFI27L1 ENSG00000278962 MRPS30 ITGB3 AP4M1 ENSG00000262587 IGHMBP2 HSD17B11 ENSG00000239969 RNF150 CTSB KDM1B ACAD8 ABHD14B HEATR5A AL137060.3 MAPRE2 GOLGA1 ZNF335 AMPD3 ATP6V0D1 ABCB8
SUCLG1 ZNF674-AS1 MFAP3 FAM111A ENSG00000267740 DUSP23 KIFC1 ENSG00000267228 YJU2 ATRAID ENSG00000278013 ERN1 SYAP1 METTL14-DT TBC1D25 KLHDC3 GBA2 ZC3H3 ZNRF2 CANX POFUT3 TTLL9 ZCCHC18 SEMA3D ENSG00000230955
CPS1 RNF8 NEK8 TET2 PAWR GPS2 UBA1 PEMT FOXJ3 ENSG00000234688 HAGH TRMT5 UTP6 RPL37A FIBP EXT1 SCAI GAR1-DT ADAMTS7P1 ZNF674 LAMP1 LCA5 BCL2 UBFD1 ATXN7
ENSG00000260729 ZNF425 INPP1 ARHGAP33 UBE2D2 NANP PDE2A-AS1 ZNF16 ENSG00000259054 SCMH1-DT MAP2K4 ILF3 ENSG00000103472 FA2H PLAC8 ENSG00000263917 FAM81A SNORD55 ENSG00000265008 ENSG00000270876 CORO1A CXXC1 ENSG00000261242 PTBP3 ENSG00000272663
BCL2L1 ENSG00000226419 FCF1 ENSG00000279799 RPRM MIR210 USP20 RANBP6 SYNE2 TNRC6B ENSG00000272967 UBR1 GNB2 USP34 D2HGDH NRARP CRIPT TAF11 IARS1 TXNDC11 SLC35B4 ENSG00000251644 DUSP6 G2E3 ENSG00000231188
MARCHF8 ZNF213 CTR9 GTF2H1 BLOC1S5 AKR1D1 BICD1 VAPA GLUL ENSG00000283430 ZNF419 HEY2-AS1 BRD4 UBE2E1 LINC00910 MST1R DTX3L IGSF9 SMIM10L1 ENSG00000246560 AL049597.2 PPFIBP1 INO80C MED7 VPS33B
SEH1L UTP25 LTB AC093503.2 DHTKD1 OPRL1 DNAJA4-DT ENSG00000279691 ZDHHC12 PLAG1 PRIMPOL ATP9B AC021491.1 LINC02731 BORA PNPLA4 DGKH DYNLL1 JPT1 PFKFB3-AS1 DNASE2 ZNF451 LENG8-AS1 IL9R SURF2
WBP2NL ACSM6 LOC284798 PTPN18 SIRT1 LCOR PNISR KLLN ARRB2 CNGA1 FTSJ3 POLD3 IRF2BPL NOSIP HARS1 ENSG00000268643 TRAPPC4 AL513320.1 GORASP1 ADIPOR2 RBM14-RBM4 IL17D POFUT2 ENSG00000279212 EIF6
SLC4A8 SPAG5 MCPH1-DT EIF3J RPF1 FAM13B PTGER4 MON2 HACE1 CPLX2 CHCHD2 GSR ZNF511 FLAD1 MFF-DT MAPK3 LOC100505942 LINC01132 ATP23 EIF3G MUC12 HIP1 MRPL13 CFAP97 ENSG00000235501
CARMIL2 RARS2 AAR2 RPL29 RCN1 MAZ CMTM3 RPL38 FAAP100 COQ6 ARIH1 SETD3 ECH1 UBE3A TNKS2-DT CCDC43 PRKX PCYT1A TJP3 CFAP99 ZKSCAN5 BANF1 PLEKHA3 ENSG00000244513 UBE4A
TAGLN2 PIH1D2 LINC01844 SREBF2 ZIK1 HPSE RPL23AP5 CERS2 ENSG00000254454 YAE1 DNAH10 AL158152.2 RMI2 DDIT3 CYBC1 ENSG00000258881 UVSSA TRIT1 PPAN-P2RY11 CENPV CLSTN2 RBM45 PLA2G6 MMUT HHIP-AS1
DGLUCY SRF MCM6 ANTKMT ENSG00000177337 TSHR ATG5 UBA52 CEP20 BMS1P4-AGAP5 SLC68A1 NIPA2 EIF2B1 RP9 HAUS5 ROR2 ENSG00000258539 DCAF8 MRC2 TEDC1 WFIKKN1 PRPF19 SNX9 LIPT2 ZNF865
PURB ENSG00000228043 NEMP1 TASOR ENSG00000228201 LOXL1-AS1 ARHGEF37 SHBG RHBDD2 NSMCE1 ZNF264 RUMY1 DYNLRB1 CDK5RAP3 GDPGP1 LOC105373496 SLC25A24 PPP4R1 MIDEAS-AS1 NFATC3 LNPK RAD23B ENSG00000229582 SLC3A2 TTC5
MAFG ZFAND2A USP39 ENSG00000141979 DCLRE1C SLC30A4 SLC30A1 AC245052.1 EIF3D KATNAL2 RSPH1 SPAG4 TMSB10 MED17 SPMIP4 ENSG00000270761 SLC60A1 TENM3 AGPAT1 ENSG00000215154 DDX1 PHOSPHO2 ZNF875 ROM1 SPART
ZCCHC9 SGO1 ARHGEF33 HNRNPA1 AUTS2 ZNF768 ENSG00000236816 SLC16A10 RAC2 CCNE1 FCHSD2 YIPF5 HDGF ZBTB11 KCNJ2-AS1 RAB11FIP3 DEGS1 DDX3Y OIP5 POLR3D CHCT1 RNF103 SLC25A39 GNA15-DT GMCL1
TNFRSF10B MIA2 LYPLA2 ZNF781 CATSPER2P1 SPATC1L ZEB2-AS1 C17orf100 MAFK SESN2 ALDH16A1 BSDC1 KDM7A ABRAXAS2 RNU6-7 AURKAIP1 ENSG00000228015 FBXO7 ENSG00000246596 TOX SLC8B1 LYRM4 UBN1 EPCIP-AS1 ZNF32
LOC105371430 OXNAD1 SPSB4 ENSG00000230337 ENSG00000229273 CFL2 DCBLD2 ENSG00000256377 BMF PMAIP1 PAF1 AC084018.2 LLGL2 ZBTB8A NMUR1 PIGW SH2D3C GUSBP5 SNAI1 CCNB3 SLC30A2 SNX8 MGAT2 PSMC2 OLA1
STX5-DT HSPB6 CCZ1B PIGL CAPRIN1 SUV39H2 ENSG00000275198 HEATR5B P4HB DCAKD NUS1 SIPA1L1 SIRT3 MTR TUSC2 KLHL26 FAABTP MBD1 ZNF284 MGMT AL138995.1 ZBTB11-AS1 CPOX AC083880.1 ZNF81
YIPF3 LRP2BP RNU6-92P AL022313.2 ATP5MF NME6 PRDM2 AP001269.4 CTSC MYBBP1A CHD9 PPP6R1 C1orf159 CDYL C17orf58 SLC27A4 ZSCAN2 SNAPC1 OPA3 DENND6B EIF5B PKN2 TNPO3 UFC1 ABCB9
RNPC3 KATNA1 CCNB1 ENO2 DNAAF11 HPS6 PGM2 ZNF608 ENSG00000242073 BCAR3 CELF2 ZNF740 THAP9-AS1 BTBD1 FBXO6 TMEM134 YAE1-DT GMEB2 HMGN3-AS1 MT-CYB RPP25L SAMD11 AP1M1 EFHD1 FOXRED2
RHOBTB2 MIR3928 CRELD1 PATZ1 BROX DYRK3 DNAAF10 GABPB2 CDKN2C AGPAT5 KCNB1 ENSG00000255872 LTBP3 ANAPC15 PRKN CYB5B ABTB2 ARV1 SHKBP1 ENSG00000280187 SUB1 IKBIP OSBPL6 ELP4 MISO1
PACC1 ST20-MTHFS HSPB1 TSPAN33 GORASP2 CRKL RPL28 LINC02739 NME7 TUBA1C GNL1 FKBP2 PRR5 RBM15 MIR7155 ENSG00000232104 BCL7C ENSG00000256825 DNM1 NSD2 ENSG00000279422 ENSG00000257155 MRPL40 FOXM1 ENSG00000231793
RNF5 SGSM2 AC010333.3 UNC119B ENSG00000226445 RPL12 PEX26 DAB2 SLK ATP1A3 RPL7L1 JAGN1 ZBED4 DNAJC5 LOC101927344 MINDY2-DT SECISBP2 ZNF12 KCNK5 SGSM1 ATAD2 SLC38A12 SLC27A3 ENSG00000111850 NPC2
ELOVL4 AKT2 APBB1 MATN1-AS1 HS6ST1 FOXO4 HOXB-AS1 CUL2 AC098934.4 TMEM115 PIGQ PPP1R12A VMP1 NDUFAF8 GNPTAB CAP1 SLC25A12 DDX39A CHML ENSG00000277142 TSC22D1 AC116036.2 KCTD2 ENSG00000280161 LOC107984643
TOLLIP AC012313.7 TNRC6A LTN1 R3HCC1 ENSG00000254483 ZNF234 CDCA7 ARID4B FASTKD2 TMEM182 ZFAND1 CD93 LCMT2 SASS6 RPH3AL ANKS3 AC022098.4 CPNE3 FBXL3 WDR46 TMEM41B CCDC88C MARF1 PSEN1
KTN1 NECAP1 ANO8 ZNF792 UBE2T MAP2 ENSG00000272933 AZI2 DDX47 AC015795.1 DIXDC1 C10orf95-AS1 MAOA GALC WSB1 ENSG00000203709 MIMS2 TMX3 CIAPIN1 RECQL4 PLEC AL121944.1 ENSG00000275646 RBM48 DPH6
EIF3K PRRT3-AS1 MAPK6 YWHAZ ANXA6 SORCS2 ECHDC2 LNCOC1 CLDND2 RNU2-2 ENSG00000271040 NEDD4 ERBB3 PLA2G4E-AS1 DNASE1 TTLL11 GLA RAB2B SLC35A1 NEU1 AKR1B1 POLR3A CHPF ENTPD4 ENSG00000159216
ENSG00000259609 PSMC3 GPATCH8 ZEB1-AS1 C2orf76 AGPS-DT SCAF11 SNORD49A APIP YME1L1 TOLLIP-DT MICAL1 KIF26A ENSG00000250644 ERBB2 SELENOO SPATA7 POGLUT3 NOL6 RHBDD3 RABGGTA SNAPC4 BLCAP ENSG00000273179 CIPC
LRRC14 FAM86KP PLGRKT ALDH1B1 PIGZ ENSG00000272916 CDC7 DNAJB12 ARL6IP6 MBNL1 CHAMP1 ENSG00000279908 HDHD5-AS1 TMX2-CTNND1 CLPP GAS1RR PARK7 NFIL3 ENSG00000269476 TFIP11 POLR2J4 IMPACT BOLA3 CDC123 ZNF572
KCTD21-AS1 FAM120AOS FLVCR1 MVD LPCAT3 FTCD PRF1 CLCC1 TRMT44 RAP1GDS1 PRDM8 FMNL1 TMEM39B TMEM263-DT IFT56 SERP2 GID4 APEH PDE6D DARS1-AS1 TRMT61B SEPTIN2 LOC124902108 DDIT4 ENSG00000231304
ACP6 ITK SNRPD3 RABIF SDE2 G3BP2 RHOT2 TMED10 PXN ZC3HAV1L ZFP3-DT LGALS8 RNF216 ENSG00000229947 PLPP1 ZNF764 MANBAL TFPT SPINDOC TRIM13 NMNAT1 AC007834.1 CCDC88A UBE2Q2P13 CSRNP1
IPPK MCEE FAM230J CHI3L2 ZNF260 SACK1D BBX ADAM15 PTPRK SDHAF3 SLC25A32 ARHGEF12 VPS50 IQGAP2 CANT1 MDC1 DHX38 EPDR1 AL354707.1 NFATC4 ENSG00000246627 KIF22 DOLK AL592295.4 ITGA9
ZBTB7B SMG9 RUFY3 ZSCAN12 AC133550.3 ROGDI AC012150.1 YTHDF2 GSE1 RPRD2 DAZAP2 HSPA1L STK11IP YIPF4 ELAVL1 TTBK1 GPS1 PFKFB2 AP3B1 LOC105371773 SMARCAL1 UTP3 RPLP2 PDZD7 DIPK1A
HOMER2 CTDSP1 NEK2-DT MFSD8 CPVL ZNF444 HAT1 PKP2 EFNA4-EFNA3 ADNP ZFP69B ALCAM MAP2K2 LIN7C EPHB6 MSH6 AC007663.3 FAM86B3P MAP2K5-DT LHPP ENSG00000249679 SERHL FCHO1 RAB30-DT ENSG00000258465
GLOD4 ENSG00000260657 ZNF710 PTOV1 RSPH1-DT FAM76B AP001267.1 LOC388282 SREBF1 PDE4D ZNF517 RNA5SP146 TONSL CCPG1 KCTD21 AC087752.3 UBC CDCA2 CDKN1C ZNF814 GPR68 DBF4B MRPL11 ZFTRAF1 GAMT
ENSG00000267261 LGALSL ITGA4 ENSG00000228288 SPATA2 TJP2 RPL26 DNAJC18 ETFDH EIF4A1 ZNF649 CFAP74 BDH1 FGFR1OP2 AFF4-DT SLC25A22 FRG1CP NRAS H2BC17 BCL6 HMGCL CIMAP3 L3HYPDH PSMD9 AC008572.1
GSN TMEM63C SYNE3-AS1 NAA80 MED29 ANAPC4 ENSG00000232202 TTK PPP1R3B LINC02285 LOC102723701 METTL3 ENSG00000260479 SRSF4 PITPNM1 TARBP2 FBXL17 SNHG7 SPATA20 SLC35B2 ZSCAN26 TOM1 DIP2B ENSG00000254779 MYO7A
GTF3C2 TPST1 CENPH AL031665.2 ENSG00000245904 ZDHHC16 ARL6IP4 OCEL1 ST3GAL2 NUP42 MUL1 AC074032.1 ARMH1 ENY2 DUSP3 OR4G3P NUDT3 NEK11 TAF1C ENSG00000271741 MAP2K3 POU2F1 WDR7 POC5 TSPAN32
SLC16A3 KLHL36 TMED7 C9 ENSG00000231711 FAF1 ENSG00000237753 NIPSNAP3A MSL1 NUP160 PXYLP1 MMAB MT1IP TSSK6 GAS2 AP003119.3 CYRIB BDNF-AS SH2D2A MIR6089 RNPS1 DELE1 EFHC1 HNRNPA3 TMEM67
INTS10 MYL11 FLCN ENSG00000112541 LINC03052 MRS2 RPGRIP1L INO80B-WBP1 SOX2-OT FAM50B UQCRH MAEA NENF CDK5RAP1 NDUFS7 ELL3 PMF1 CCN1 PSMB9 KIF3B NABP1 RAD54L ENSG00000267173 CARS2 ZFP36L2
TNK2 GCC1 ZSWIM8 FLYWCH1 BX323046.1 CCR7 SNORD45C MTDH PCNX4-DT SLC38A6 EFL1 DOCK4 TMEM183A MAP1A FAM3B PABPN1 CASKIN1 ENSG00000233483 PCBP4 MPHOSPH8 ZFYVE28 WRNIP1 RNF2 NOL9 ENSG00000282836
ZFP30 DDX11-AS1 USP5 REEP3 RRAGA CCDC91 MEGF8 CCND3 OSER1 FGD4 FZD7 RTN4 SVIP DNAJC28 PRIM1 ZNF426-DT GCN1 DNAI1 CYSRT1 NCKAP1L C2orf69 SRRM2 COMMD5 MYH10 HAPSTR1
SEC61A1 ENSG00000255921 ABHD4 LRRC8D SLC35E2B MNAT1 FAM187A PDE4DIP MZT1 AC142472.1 MASTL WDSUB1 FGL1 AMMECR1 RPS19 SRSF10 LOC124904154 NUP43 AC093503.1 KNOP1 AGBL3 IQCE SUCLG2 RABGGTB CRACR2A
DENND11 NUP188 SNTB2 CIMIP6 CEMP1 CLIC4 LINC01089 MAGI3 SNX12 H2AZ2-DT NDUFB9 ENSG00000235084 USP40 LENG8 FSD1L CPEB1 ENSG00000225720 TMEM63A SCARNA16 ENSG00000271315 PPFIA3 AL161756.1 ENSG00000166272 PICART1 MTTP
ACKR2 OXSM TMEM14C XRRA1 HIRA ROCK1 AL512598.1 UBAC1 CAGE1 PML INSR BCL9L ENSG00000241990 EFCAB6-DT LIMD2 LINC02987 ENSG00000239985 LYRM9 LOXL1 ARHGAP4 FAM86B1 RPIA TFAP2A PHC2 DIABLO
IDS H2AC25 ZNF780A ENPP2 MOB1A UFSP1 RRP7BP DUSP1 RCBTB1 ENSG00000203706 ENSG00000272694 ZFAND4 ZNF700 CAPN1 TOX-DT SMG7-AS1 ZNF761 LMAN1 PSMA4 ENSG00000272086 SLC71A2 MAP1LC3A GOSR2 TPT1 MAP4K1
FH ARMC2 AC011815.1 FLYWCH2 POLE PISD GFM1 LZTS3 CD46 SLC30A9 COQ5 GSK3B-DT CCDC144CP SNHG5 HECTD2 STX16-NPEPL1 BET1L RPL39L SLC71A1 TMEM141 SYPL1 ZNF596 ENSG00000259164 POM121 CMAHP
CHST14 FAM241B ZNF143-AS1 USP31 PHYKPL CA13 HMGN2 NUBP2 ORC4 TXLNG CHMP4B CYP2E1 RAP2A TICAM2 ENSG00000204791 IRF1 RIOK1 CYP4F36P RPP40 NTHL1 CEP78 CAPZB NFE2L3 ENSG00000258653 ATP2B1
TTC16 RNU6-1 CBX3P2 CIMIP2C GNL3L PRDX6 OSGIN2 NUP88 PHLPP1 VASH2 TCHP DENND1B ENSG00000267383 PARP3 SNORD118 PLEKHG2 CARS1 NME1-NME2 CDC45 ZSCAN29 NDUFA10 ENSG00000233723 TREML2 XIRP2 HOXA10-HOXA9
TMEM160 ENSG00000151327 TTC23L-AS1 NOP56 GOT2 GORAB-AS1 USP14 REEP5 ADD3-AS1 CSRP1-AS1 ZNF746 POLD4 MFF AP3D1 SEC13 MED30 RRN3 LRRC37A3 CD8A BAZ1A RCOR3 ELANE ID3 FAM228B CFAP54
TPI1P2 CYP4V2 MT-RNR2 TMED5 AL357314.1 TANK SLC2A4 ZNF638 GUSB RBM34 YIF1B ASNS ENSG00000272994 KAT14 CORO6 ZNF138 ENSG00000205579 RNU2-17P SMCHD1 DLGAP4-AS1 AC073842.2 ATG16L2 GIT2 AL355001.2 CDC37L1
KIF2A POT1 C6orf62 RB1 CD63 OSBPL11 DNAAF5 UBTD2 FANCD2 METTL9 TLCD1 CCDC136 HLCS-AS1 ZWILCH AL353801.3 RND2 USE1 NDUFA9 SCARB2 LATS1 NOP14 PRODHLP DUSP5 ENSG00000272476 FANCB
RNF19A MYO5A DMAP1 AC103952.1 GLRX3 ZNF268 HSPA5-DT CCDC38 AKIRIN2 DAP COQ9 KLHDC4 PCNT ZNF778-DT ENSG00000233547 BCL7B RFXANK CCT4 BORCS5 ENSG00000236021 TSTD1 PYROXD1 WDR45B ACCS TUFT1
SPCS3 H3C12 TP53 ENSG00000268858 NUF2 ENSG00000260927 ENSG00000246323 PLEKHO1 SHARPIN TRIM33 MFSD12 EPHA1 SLC25A44 FXN STK4-DT DDB1 RBM12B-DT FTO ATP1B3 PDCD5 GMPR2 SNRNP35 WFS1 HDAC2 BLTP3A
HGH1 SH3BP5L B4GALT1 DLX2 CYREN ENSG00000182057 LINC01970 GOLPH3L AIMP2 PPRC1 C11orf24 PANK3 SMU1 MPND IRS2 IL4I1 SRP68 CHMP1B TEX38 AC009133.2 THAP3 DGAT2-DT PHF10 DCUN1D1 SLC12A9
PTGES3L ZDHHC7 MIR762HG NUDT1 SLFN12L RAPGEF5 SRSF11 SNHG29 LTBP2 CD244 GIMAP6 NEAT1 ANXA2R ENSG00000214999 POFUT1 ENSG00000277108 CCDC28A-AS1 TRPM2 STKLD1 TAP2 GRHL3 NAP1L1 SPECC1L DUSP19 PREP
ETNK1 TRAM1 AL035701.1 ZMAT5 ESCO2 PSPH PKD1 B3GNT2 AC242426.2 AIDA H2AC20 ADSL BICRA-AS2 RAB24 KATNBL1 PMM1 CALU KBTBD8 SPATA33 ZDHHC6 RAF1 SUMF2 ANKRD50 TMSB4XP4 DYDC1
ATP6V1G1P5 SMG1P3 TNFRSF10A-DT MCCC1 MACO1 NCOR1 ZNF581 WDR3 PHKB MAF BPNT2 KRIT1 AC093788.1 CFAP61 ENSG00000283635 GALT AMDHD1 ZFPM2 AC017083.1 MED16 SMARCB1 MRPL37 RGS9BP AC092119.2 ENTPD5
AGA HMGN1 TMEM91 DNAJC16 WDR43 SIRT6 STT3A ENSG00000279539 ENSG00000225039 PRDM10-DT FBXL15 SDHB ARHGAP19-SLIT1 UCHL5 CFAP119 ENSG00000280186 CDKN2A FST IPO4 ZNF302 NMD3 RAB20 PGM3 PSMG3-AS1 MBD4
CDHR3 ZYG11A BAK1 PIERCE1 ZNF891 MTMR9 RFX8 FAM171B SNX3 CCNL2 ACAT2 TOP2B PPHLN1 AKAP8 LINC00240 RAB40B MRPS9 FARSB MIR5588 DDX19A B3GLCT SP100 YBX1 CUX1 CYP2U1
AC005381.1 PRKAR1B RPGRIP1 RASSF3 AC105935.1 MEF2A TRIB3 CPSF1 ENSG00000275294 MTRFR ARHGDIB PHF1 AC092720.1 POGZ MAST3 SNAP29 AC100835.1 NALT1 PSMC5 ZMYM1 CHID1 TBC1D22A AL121845.4 BIRC2 IL6ST-DT
TUBB4B APOM IL5RA MTIF2 COPG1 PARN BUD13-DT UBE2L5 STAT1 UBP1 ZNF346 CHPF2 ENSG00000238058 MEF2D AGL ZNF821 TBC1D13 ENSG00000141858 ENSG00000279742 PARP9 OTULIN DHX58 DDX50 LOC101926907 ENSG00000280129
PSMD7 PFN2 ING3 ENSG00000274922 HIF1A GAB2 SVIL SYT5 AL354892.1 ENSG00000272647 TMEM44 PRORP ZMYM5 LRRC8B SRCIN1 SIRT5 KATNAL1 KIF14 PHKA2 C1QBP ENSG00000221990 C15orf62 FRG1-DT MEAK7 TMOD2
MCAT CDT1 MED31 ZNF286A LOC101927687 CDV3 PRDM10 ERLEC1 STYXL1 ASIC3 WDR31 KCTD11 PRKCZ ZNF644 ENSG00000225407 RNF44 DENND4A LOC124900217 SMARCC2 ANKRD20A5P LGALS2 AL451007.2 ZNF808 RIDA CCDC66
C14orf93 MKKS ZKSCAN2 LOC124901405 RGL2 MFSD6 MPI IDUA ENTR1 PELP1 RAD9A PDK3 PELI2 MTREX ALKBH4 DENND3 MBOAT2 LYSMD1 VASP ST3GAL6 FEM1A ZSWIM6 MBNL3 ERI2 PTCD2
PCBP1-AS1 APTX RASL11A MTCH1 RBM22 RPS17 RSAD1 IGF2BP3 ACIN1 MAPKAPK5-AS1 JUP ARG2 ZNF527 AP1S3 PRSS12 TXNDC15 DMTF1-AS1 AL137802.2 DST APEX2 AC104123.1 HBS1L CCDC28A FAM66C CXCL1
MIR4638 GPR3 NOTUM CARD19 CCDC13 GPN1 ATL3 CAPZA2 MALAT1 API5 PPM1A ABCA7 H2BC10 FAHD1 COPS4 GRK4 SDHAP3 AC084125.1 PRKACA ZFAND3 MELK STAMBP GADD45A TMPO MFAP4
PRMT9 TRNT1 ZNF24 NUP98 C3orf80 ZC3H10 H3C10 AMOT FAM234A SPTSSA CHCHD7 TMEM127 METTL24 NUP85 EPC1 SURF6 DCAF13 IER3 GSTK1 MRPL32 IGHV3-64 MATR3 ENSG00000217801 TMBIM4 RAC1
DHRS4-AS1 INTS3 DPYSL5 SYNCRIP RBPJ ENSG00000261029 COXFA4L3 ABCB11 TXNL1 TM9SF1 ISY1 WDHD1 TYW3 LMNA LITATS1 SHOC2 PDCD10 SDHAF1 QTGAL CPAP NCAM1 LSM7 ENSG00000282840 AC008659.1 KLHL18
SPAG16 TPRA1 BRAT1 MAP4K3 FBXO34 RNF32 EXOSC8 APTR KSR2 HACD2 FXR1 ENSG00000279988 TIMM23B CEACAM7 KRR1 AP003472.2 HMG20B SYCE3 EIF4EBP2 ENSG00000260282 NBPF25P ENSG00000251298 CENPQ GNL2 WASHC5
RPL9 C2 ARHGAP19 TTLL4 CFL1P1 ANKRD44 FPGT-TNNI3K FIRRE IGLJ5 NAP1L4 NAA16 CCDC74A ENSG00000261553 ENSG00000258704 ENSG00000224505 VPS13C FZD5 GEN1 LOC105374971 SEPTIN4 RRP15 STN1 ARL6IP5 PTTG1 AC126696.1
FANK1 SLC2A9 MYL6B-AS1 HGS STX3 PURA RMND5B TENT5C CBLL1-AS1 H1-2 DZANK1 SNHG32 PIP5K1C NXT2 PICK1 ARHGAP18 TRIM45 RHBDF2 CAND2 AL583722.2 TRPC4AP ENSG00000272146 PSMG3 ENSG00000197912 ZNF341
ENSG00000198948 PRKCH GPHRB DTYMK MBTD1 TLCD3B LIN9 ENSG00000269961 TMEM117 SLC4A4 COBLL1 ZFP90 LOH12CR2 MAPKBP1 RELA KDM2A ASTE1 TMC6 ILF3-DT AP4E1 NDUFA2 FAM162A ASCC2 ENSG00000228624 ECE1
HYI-AS1 LGALS1 ARHGEF17 ODF2 SMIM14-DT LASP1 TMEM248 ASRGL1 UBE2R2 HDAC7 DHODH MYL5 YTHDF3 PPP1R13B-DT ZNF790-AS1 ADD3 AC008764.6 AP001437.1 CLPTM1 ENSG00000276185 ENSG00000204060 HERPUD2-AS1 COL1A1 ENSG00000282827 TRIM62
JMJD8 ALDOA SPIN2B GUCY1B1 HASPIN GOLGA7B-DT PSME1 RBFOX2 MIR142HG HIVEP2 ENSG00000279879 SGO2 NLRP1 RNF168 SNX15 AQP11 ZNF195 ZNF600 ABHD17C SERTAD4 CELF5 CD274 DPAGT1 TSEN15 CLUHP3
ANKRD16 NSMCE4A TMEM9B EXOC2 TFB2M SLC30A7 ZNF575 AC073508.3 ZNF148 BOLA3-DT CHD7 ZNF594 RGMB GPR6 AL592431.1 TIMM29 HTRA2 BSX AC135048.3 RUSF1-DT TAF15 CHERP AP004609.3 NSD3 FHL2
LIME1 BRPF1 HOXC5 MTHFD1L GLP1R RPSAP31 RPS6KA3 CEP250 DNTTIP1 TAF1A-AS1 CHPT1 ST6GALNAC6 RERE ENSG00000266202 AC108142.1 INTS4 C19orf12 GTF2A2 CFAP36 PUS10 ABCD3 ITGB4 DHRS4L2 RPL32P3 TUFM
SS18 DECR2 WRAP53 URI1 RAPGEFL1 LY6G5C CASP9 RHCE CYCS MIR7-3HG PFDN4 ZBTB4 ATP6V0E2-AS1 CMTM2 PSMD3 ACOT9 ARFGEF1 AK2 FAM86HP SQLE CENPU SPRING1 AL392172.1 ARFIP2 TMX2
ORMDL2 AL135905.1 LRRC8C-DT IKZF3 L2HGDH HEBP1 C6orf52 ENSG00000268173 AC026471.1 CACFD1 EXO5 LINC01145 UPP2 FAM20B ZNF668 FAM227A RBM3 TRAPPC13 MARCHF7 RHOC PTPN22 RRAGC-DT TNS2-AS1 FAM227B INTS6L
AP001107.3 ENSG00000250222 ENSG00000225979 ZNF767P NIT2 FCMR UBE2N RAP2C-AS1 GIT1 GKAP1 VWA8 KARS1 AC019131.1 ENSG00000255139 KCNJ2 PCNX2 COG3 POLR1C PGAP3 UBE2K ENSG00000255236 PRIM2 FREM3 ZNF304 ENSG00000241641
NEMP2-DT FAM169A ITCH PKIA ENSG00000262633 TRMT10B ZNF354C ELP5 RPL23AP82 SOCS7 ENSG00000268061 AC016405.2 RNF138 SNHG11 FEM1B UMAD1 SLC27A5 PSD4 ENSG00000280046 TRIM44 ALDH1A2 COX7A2L SF3A2 ZDHHC14 SOCS2
ENSG00000225446 ENSG00000244153 ARMC5 SETBP1 NDUFA6-DT CBX6 ACTR6 FBXL19 TXNRD2 CNIH1 ENSG00000234174 ZNF607 RBBP6 LST1 CNIH3 AC015912.3 SLC25A35 CD99 RNA5SP243 PEX5 CDH24 LCORL RBM27-POU4F3 KNSTRN ENSG00000258790
LOC101929698 TMEM175 LAX1 NSFL1C AGPAT4 PEAK1 CENPBD1P ACER3 ELMO2 COPB1 ELP6 BTD ANKRD36C SNORD46 ERCC8 RAD51C MRPS15 CAPN10 ENSG00000203804 AC010336.1 ZMYM4 MRPL28 NTNG2 RANBP10 KBTBD3
LOC101928994 ENSG00000228327 IST1 MYO1G WDR35 WHAMM CDC42EP3 HOXC9 ZBTB39 SNX30-DT PIMREG DHX57 EXOSC5 SCD SUGP2 FUNDC2 GPR199P STAT2 CD2BP2 ENSG00000182621 GTF3C1 AC068473.5 IL12A RBM5 LOC124902280
TAPBPL ZFX-AS1 CEP76 ZNF174 PLEKHF2 GCNT1 ARL16 SAMM50 PRDX3 ENSG00000280277 KDM5C CKMT2-AS1 NADSYN1 MPST ORC3 ACTB ENSG00000259251 CARD11 NIPBL CAMKMT FAM47E PJA1 LBH ZC3H12A HRAS
GABPB1 PTPRU ZNF544 ENSG00000197099 ENSG00000272693 ENSG00000256966 LOC101929408 FOXD3-AS1 ENSG00000197536 KANSL1 NAA30 AC011468.5 UBE2L6 YWHAQ COPS5 HCFC1 ENSG00000171570 LOC124906209 TM7SF2 PDK1 ETFBKMT SS18L2 ZC3H15 GMPPB RUNX3
URB1 IRF2-DT TPCN1 ENGASE SLC38A10 ANKRD52 RNPC3-DT HIGD2B CAPS2 AC068831.6 RMI1 MSANTD3 IL23A LOC105375614 SLC29A3 ENSG00000229766 RAB35 KHDC4 RWDD2B TCF19 FNTB ENSG00000063587 PRDM15 NEK3 TBC1D2B
LINC00886 PCLAF ZBTB14 ENSG00000258101 RSRP1 ENSG00000270673 RPL7 ZNF713 SACM1L CNIH4 ARK2C PIM3 ACAP2 ENSG00000272172 CPD DUSP7 ENSG00000158169 PRKD2 PTPN23 CSTF3-DT SEC61A2 ARFIP1 FZD6 IK HSPA4
PMS1 ENSG00000259522 ZNF460-AS1 PIGB SLC49A4 ENSG00000273015 LRP10 HEATR5A-DT PMS2 BIN3 MIR3190 ENSG00000253549 HPGD SNRNP48 ENSG00000266969 SRSF9 AC009961.1 ENSG00000271576 PSME3 OR7E159P PHLDA3 AL118558.3 TBC1D8 ZBTB5 PGAM5
SNORD48 ANXA11 ENSG00000257252 GUCY1A1 PLCH1 ABHD8 AAMDC HLTF SRGAP1 MBOAT7 DGKA IL6ST KCTD10 BLOC1S5-TXNDC5 RABEPK MTX2 MAPK8 ITGA7 ZFY THAP2 CACNB3 RNF14 KIF20B GIPC2 ENSG00000122043
CARD8 SLC25A1 ATP11A DPM3 SLC25A4 NAA25 TMEM38A CLBA1 HOMEZ ARL2 ZNF428 NT5C ENSG00000279631 RBM18 SKA3 U2SURP-AS1 HMOX2 VRK3 PEF1 ACER2 XPO4 CCZ1 GDAP1 ARF1 PTCD1
ALG3 ZFAND6 CWC27 NDUFC1 YDJC ATG14 ATAD2B UBE2I PAN2 COPA PTGES2-DT NAE1 C1orf122 H1-9P ZNF320 PRKRIP1 ADPRS RAB40C NEURL1B ZBTB41 AC134349.1 DUSP4 UBR4 ZHX1 TAF4B
SMTN DIPK1B NR3C1 RFFL SMIM2-AS1 UPF1 SH3BP1 GJB2 MYL6 CCDC146 SSB SUPT4H1 RPRD1B NCLN DDX11 CA2 FCSK WASF2 PDE2A MAGEF1 CRNKL1 PEBP4 PIGT SLC39A6 STIM1
KDM4B REV1 ABHD12 ADAT3 MAP4K4 TRAF6 GLTP WDR54 LINC01431 PCMTD1 ENSG00000269145 OGG1 RAD51-AS1 POLR1G DLGAP5 CACUL1 DARS1 TECR CPSF2 SAFB TBC1D10B AEN MYL12A OGT CCDC102B
MTMR10 LOC124901449 ITGB1 ENSG00000249773 GOT1-DT COPS8-DT COX7A2 CHKA PLD3 PCYOX1L MPHOSPH10 SGPL1 EEPD1 CCDC9 PSIP1 FGFR4 CHMP5 NDUFB11 GNG7 CCT7 CDK9 LRRC37A6P ENSG00000188185 ATF7IP MAPKAPK5
SKIC2 RAD9B IFT38 CEP41 ZNF445 MTHFD1 IPO5 TAF9 GNG2 VCPKMT ADAMTS6 BRPF3 FPGT TNS2 ENSG00000197943 ENSG00000231881 ELL2 ENSG00000266904 TPGS2 PLEKHG1 EOGT SPICE1 EEF1E1 IL21R FAM222A
NECTIN1 SLC30A5 LINC00229 PRH1-PRR4 STAP2 RBM28 SNAPC3 SUPT20H ODAD3 ULK1 ESCO1 XPOT TXLNA FBXO21 EHD3 AC083843.2 ALKBH7 ENSG00000261886 PPIL1 ETNK1-DT HIPK3 SLC45A4 EDEM2 MICU1 EMC1
EPHX1 AC008875.1 MINK1 AC007100.1 MRPL21 ENSG00000264545 AP001062.2 EMC2 ENTPD6 CHIC2 CLCN3 RPS12 RILPL2 TSTD3 ARL6IP1 PCNA RAB4B MINDY3 KRCC1 TRIM16 NUDT16L1 MSH2 AIFM2 ZNF225 REX1BD
PLCD3 NFIC DAZAP1 RAB3D GLUD1P3 EPB41L2 DOCK7-DT PRSS27 SKIL COA6-AS1 ENSG00000274760 AC097724.1 DACT1 PFKFB3 TMEM263 GATAD1 MRTFA ACOT7 DPF3 DDA1 MIR4536-1 SLC26A6 ZNF341-AS1 PNPLA7 PPP1R21
